Organism: Homo sapiens
Source: ChEA3 tissue library, innate immunity
Content: genes co-expressed with the factor in samples of this tissue

Co-expressed genes (300):
ZNF726 THAP6 ABRAXAS1 FAM9B KCNA7 SMYD4 GS1-124K5.2 AL365202.1 MTFMT NMUR1 CYP3A43 CFAP97D1 ACTG1P9 DMKN SEC22A CTD-2026D20.3 CH17-472G23.2 NIFKP4 ARL17B CYP27C1 NOX4 C6orf141 INMT BNIP3P28 SLC5A5
FSD2 PRLHR ZNF383 AL353662.1 LCA5L ACP7 KLK11 ZNF429 ZFP42 YWHAQP5 VWA5B1 RP11-570L14.1 C6orf132 IZUMO2 TRMT10B DIPK2B INPP5B HOGA1 PCDHGB8P VPS33A UPK1B RP13-130D24.1 CFAP107 EFCAB11 POLN
CYP4B1 ZNF490 MALL RPUSD4 ZNF969P CFHR1 RP11-551L14.4 KIR3DX1 TYW5 IKZF3 RP11-252A24.2 PCDHB11 BCAS4 ACAP1 DAND5 BCAS1 BTNL9 DHODH IQANK1 MRPS17P1 AFMID VSTM4 MYLK4 CFAP221 ZNF665
CABP4 MTCO3P21 C12orf60 OR7D2 TBCC STMND1 GALR1 TBX6 SEC14L6 MISO1 LRRC57 TAF8 PLPP2 NUP42 CHRM5 CSTL1 SLC27A5 CATSPER2P1 SACK1F CTB-167G5.6 ZNF273 IMMP1L RP11-58E21.1 RP11-226E21.4 ZNF556
SFXN2 IL5RA CD27 CATSPERG ZNF583 SLC26A8 MDM4 MTO1 CTC1 TMEM40 RP11-270M14.1 RP11-386I23.1 RBM48 ZNF99 SLC2A11 DLEU1 RP1-228H13.1 FBXO48 HMGB1P39 THAP5 FKBP9P1 ZNF626 RP11-9J18.1 HINFP SLCO1A2
XXBAC-BPG181B23.6 GUSBP2 NOSTRIN PCDHGA8 ALG14 FAM221A PROM2 GRM6 PCBD2 PDE6A TSPAN10 C4BPB PKD1L2 CCDC83 ATP1A4 ZNF90P3 AP005901.1 LINC03042 HSP90AB7P PXMP4 CCNB3P1 ZNF396 PLEKHS1 TMEM213 RASSF6
MIOX RP11-163E9.1 DMAC2L BORCS8 WDR55 C2orf81 CTD-2554C21.2 ACTG1P20 EYS AICDA ZNF850 CCDC38 LRTOMT RP11-208P4.1 RTN4IP1 ETF1P2 MTCO1P25 HYKK LIPT1 SLC52A1 C8orf34 ENTPD1 PGBD2 RABIF KASH5
UQCRHL PABIR3 KCNK3 TSGA13 RP11-176H8.1 ZNF765 RP11-444E17.6 ZYG11A PDE11A TIMCC ANKUB1 ATG10 POLA2 KIAA0825 KLF17 USHBP1 AC068044.1 PTGES3L ZNF660 TCF23 FAM153CP ZNF440 ECD ANGPT4 TMEM105
RP11-52B19.10 GOLGA6L1 BCL2L15 TTC39C RP11-644F5.10 ZNF426 LRRC74B GDA NUDT19 MLIP CRYBB2P1 CAPS RPS15AP1 INKA1 SLC60A2 CLUHP3 ZNF7 CCL28 RP11-307A17.2 WTAPP1 FBXL18 NOS1 FRMPD1 SLC22A11 AP4S1
ADGRF1 RP11-646I6.3 VTI1A RWDD2B ELAPOR1 CNGA1 SLC22A10 EPPIN SUN3 RPS6P20 TRIM73 CPSF3 ACSM2B TAMM41 FUT1 SLC25A20 DDX18P1 TRIM72 SPRYD4 PDE4C BMP3 OR7E59P RAD51B OPRD1 GABPB2
AC005086.3 ADGRD2 AC016549.1 A2ML1 SLC25A35 NME6 ZNF716 PSMG4 CTD-2299E8.1 OLFML1 LPAL2 RP11-44F14.1 SAMD15 SLC36A2 MOBP RPL12P44 CICP27 IHO1 CTC-281F24.3 IRAG2 C15orf40 RDH16 AL354828.2 STAG3L2 SLC35E3
ZNF169 STMN1P1 GPR26 LIAS ANKRD23 TFR2 FOXL2NB POU2F3 TRAPPC2 RP11-333E13.4 POU2AF1 EFCAB3 KCNV1 GTF2IRD2 CTB-134H23.3 RP11-100G15.12 PHB1P3 RP11-617J18.1 NPAP1 USP8 LRRC10 ZNF814 ZC3H12B CA6 NMNAT1

Transcription factor: ZBTB3 (zinc finger and BTB domain containing 3)
